epidermis morphogenesis
Danio rerio, Gene Ontology annotations

The process in which the anatomical structures of the epidermis are generated and organized. The epidermis is the outer epithelial layer of an animal, it may be a single layer that produces an extracellular material (e.g. the cuticle of arthropods) or a complex stratified squamous epithelium, as in the case of many vertebrate species.

Identifier: GO:0048730
Parent terms: is a morphogenesis of an epithelium; part of epidermis development
Aspect: biological process
Evidence codes: IMP mutant phenotype

Genes annotated directly (4):
- snap29 (synaptosome associated protein 29): acts upstream of or within, IMP PMID:21816950
- abca12 (ATP binding cassette subfamily A member 12): acts upstream of or within, IMP PMID:21816950
- tp53 (tumor protein p53): acts upstream of or within, IMP PMID:24415949
- tp63 (tumor protein p63): acts upstream of or within, IMP PMID:24415949
